positive regulation of myeloid cell differentiation
Canis lupus familiaris, Gene Ontology annotations

Any process that activates or increases the frequency, rate or extent of myeloid cell differentiation.

Identifier: GO:0045639
Synonyms: up regulation of myeloid cell differentiation; up-regulation of myeloid cell differentiation; upregulation of myeloid cell differentiation
Parent terms: is a positive regulation of cell differentiation; is a regulation of myeloid cell differentiation
Regulates: positively regulates myeloid cell differentiation
Child terms with annotated genes: positive regulation of myeloid leukocyte differentiation (30); positive regulation of erythrocyte differentiation (15); positive regulation of megakaryocyte differentiation (6); positive regulation of platelet formation (1)
Aspect: biological process
Evidence codes: IBA biological aspect of ancestor; IEA electronic annotation

Genes annotated directly (3):
- CSF3 (colony stimulating factor 3): involved in, IEA; IBA
- FES (FES proto-oncogene, tyrosine kinase): involved in, IEA
- HOXA5 (homeobox A5): involved in, IEA

Further genes annotated to more specific terms (48):
- PRKDC (protein kinase, DNA-activated, catalytic subunit)
- CD4 (CD4 molecule)
- STAT3 (signal transducer and activator of transcription 3)
- ACVR1B (activin A receptor type 1B)
- RUNX1 (RUNX family transcription factor 1)
- TMEM64 (transmembrane protein 64)
- RCOR1 (REST corepressor 1)
- HCLS1 (hematopoietic cell-specific Lyn substrate 1)
- LEF1 (lymphoid enhancer binding factor 1)
- PLA2G3 (phospholipase A2 group III)
- DLK1 (delta like non-canonical Notch ligand 1)
- ISG15 (ISG15 ubiquitin like modifier)
- IL34 (interleukin 34)
- CCR1 (chemokine (C-C motif) receptor 1)
- MIMS2 (mitochondrial inner membrane scaffold 2)
- MED1 (mediator complex subunit 1)
- EEIG1 (estrogen-induced osteoclastogenesis regulator 1)
- CSF1 (colony stimulating factor 1)
- RHEX (regulator of hemoglobinization and erythroid cell expansion)
- POU4F2 (POU class 4 homeobox 2)
- ZFP36L1 (ZFP36 ring finger protein like 1)
- KDM1A (lysine demethylase 1A)
- TNF (tumor necrosis factor)
- TNFRSF11A (TNF receptor superfamily member 11a)
- FADD (Fas associated via death domain)
- IFNG (interferon gamma)
- PITHD1 (PITH domain containing 1)
- OCSTAMP (osteoclast stimulatory transmembrane protein)
- ABCB10 (ATP binding cassette subfamily B member 10)
- CORO1C (coronin 1C)
- IL23A (interleukin 23 subunit alpha)
- KAT7 (lysine acetyltransferase 7)
- EVI2B (ecotropic viral integration site 2B)
- RIPK1 (receptor interacting serine/threonine kinase 1)
- DCSTAMP (dendrocyte expressed seven transmembrane protein)
- PRMT1 (protein arginine methyltransferase 1)
- MTURN (maturin, neural progenitor differentiation regulator homolog)
- IL12B (interleukin 12B)
- HMGB2 (high mobility group box 2)
- POU4F1 (POU class 4 homeobox 1)
- TGFB1 (transforming growth factor beta 1)
- THPO (thrombopoietin)
- GATA1 (GATA binding protein 1)
- INHBA (inhibin subunit beta A)
- PPARGC1B (PPARG coactivator 1 beta)
- NOTCH2 (notch receptor 2)
- GLUL (glutamate-ammonia ligase)
- TNFSF11 (TNF superfamily member 11)
